Phenotype: muscle cell of abdominal 7 ventral longitudinal muscle 3
Species: Drosophila melanogaster
Database: FlyBase phenotype annotations (phenotypic class, or the anatomical structure affected)
Description: Any muscle cell (FBbt:00005074) that is part of some abdominal 7 ventral longitudinal muscle 3 (FBbt:00058741).
Identifier: FBbt:00000939
Synonyms: A7 VL3 cell
Parent terms: is a muscle cell of A1-7 ventral longitudinal muscle 3; is a abdominal 7 ventral longitudinal muscle cell; part of abdominal 7 ventral longitudinal muscle 3

Genes whose perturbation gives this phenotype (2):
- Fas3 (Fasciclin 3): Fas3<Mhc.PC> PMID:9374410; Fas3<E25> PMID:9374410
- Tig (Tiggrin): Tig<x> PMID:9521906
